Organism: Homo sapiens
Source: Harmonizome dataset Pathway Commons Protein-Protein Interactions
Set type: interacting protein
Association: protein-protein associations from low-throughput or high-throughput protein-protein interaction data
Measurement: association by data aggregation

Genes (2093):
BZW1, CDK4, BYSL, PEG10, COPG2, TBC1D1, CAD, SLC3A2, CDKN1A, LSM14A, DHX9, PINK1, PRKD2, DKC1, GIGYF1, HPSE, RPS27, MTHFD1, METTL17, RAB6A, RANBP2, MPP2, WRNIP1, RPL24, TRMT61B,
CNOT1, PRCC, BRD3, MYO7B, USP9X, TSLIG3A, PSMD3, CCAR1, FGFR1, ESRP2, COA5, ATP6V1G1, FEN1, PTCD3, TAF15, BMS1, PSMB4, RAMAC, SNRNP200, EPB41L1, EGFR, USP24, BRD4, SF3B3, RCOR1,
DYNC1H1, PNMA2, DNMBP, ZC3H11A, TMOD3, ECSIT, LSR, RBM7, RAP1GDS1, DDX1, ARF1, ZC3HC1, CHAF1A, PSMD11, KYNU, CHD8, GFPT1, CEP250, TJP1, PRKACA, KIF5B, CDK5, SIK3, ANXA5, HIKESHI,
R3HDM2, DOK2, GPC4, ADK, TBC1D5, PSMB2, VAC14, SEH1L, DDB2, CNOT10, SPTBN1, RAB3GAP1, RER1, PSMA4, MAPK1, TWF1, LIN28B, CCT5, GRAMD1A, ATP6V1B2, POLD1, DDX28, NIBAN2, ILF3, XRCC6,
CENPV, CAMK1D, KRT8, LDHB, BCCIP, HSP90AB1, HDLBP, PPL, PDLIM7, IGF2BP2, PLA2G4A, LIN7C, STAU1, DDX19A, MRPS17, USO1, CCNB1, KIF13B, RPS14, MYL12A, RPS29, RPL37, POLR2E, MRPL40, NRG1,
HEBP1, GRIP1, EIF2S2, COLGALT1, ATP5F1D, TUBB1, PSMD4, UCHL5, CGN, MIB1, CDC42EP1, RBBP7, EIF4A2, CERT1, LRRC59, GSDME, GTF3C4, BUB3, RPL14, RPL19, UBE2S, CSNK1A1, LYZ, FRYL, ARL2,
PLEK2, CDK13, ASH2L, CHMP1A, AIMP2, TYK2, FYN, MOGS, FIS1, MRPL41, SNAP29, GNAI3, GRIPAP1, MKI67, ALDOC, TUBB, UHRF1, CLPB, EMG1, CSNK1E, UBE2M, KLC4, PPP2R2D, MAP7D2, GSK3A,
HOOK1, WASF2, BRAF, ELAVL1, MAP2K1, RPL7, SF3B2, MAP4K2, MED8, CISD2, PRC1, RUVBL2, MRPS27, CAB39, BAIAP2, NAT10, STRADA, SHROOM2, AP3D1, CEP170, ACO2, DENND4A, CHLSN, RRS1, XRN2,
SPR, CPT1A, PSMC4, ACVR2B, KRT78, RPL15, ACACA, LSM3, NEDD4, CCDC86, RBM4, SNAP23, LUC7L, SEC61B, S100A9, CADPS2, YWHAQ, PICALM, XRCC5, PRKAG2, RFC4, USP54, COG4, LUC7L3, COMMD3,
UFL1, PCNT, PSMA6, NPEPPS, CRTC2, TBKBP1, PTPN18, EIF3H, ZWILCH, RRBP1, SRRM1, SUGT1, ACOT9, SNX1, LARP4, TRIM32, SSBP1, CSNK2A1, ZNFX1, PRXL2A, DNAJA2, CCDC50, CDC5L, RNF130, PRPF8,
RINT1, WDR1, AURKB, RALA, NCK2, CFL1, SMARCA5, CYLD, TANK, ADAM10, MCM5, YES1, NUP107, HOXC8, YLPM1, TP53BP1, CDK18, FRMPD3, SMN2, HEXIM1, ATP6V1D, ANP32B, PDCD4, CTTN, NARS1,
P4HB, PRPF31, SEPTIN9, C19orf53, AIMP1, SACM1L, MELK, CDC23, EIF2B3, UMPS, RPS6KA1, EIF3M, SACK1B, MARK1, TFG, STX17, CAT, ATP6V1C2, STX16, ARCN1, EPS8L2, KPNA2, STRAP, RPL4, NAA38,
TRMT61A, PRKCE, TMED2, THOC2, TUBA1B, DDX23, ZFYVE1, MAP3K3, PSMD13, CPSF2, STAMBPL1, DDX27, MRPS15, PKLR, DMD, SCAMP3, MACF1, TRUB1, ABL1, UNC45A, SEPTIN7, UCHL3, PTPN1, NUSAP1, HNRNPC,
POLR3D, IDH1, AHRR, NAV1, VPS4A, TECR, RPS10, UTP18, VAMP7, SORBS1, PFKFB2, XPO7, CKAP5, U2AF2, RBMX, CTPS1, TMLHE, PPP1R10, BAZ1A, CTNNA1, CLIC1, CDK2AP1, RPS4X, SRPRB, RAB18,
MAP3K4, SFN, TNFRSF14, GNAI1, PTBP2, CDC20, TBC1D22B, FLYWCH1, RPS5, KRT6A, PDCD6IP, GOSR1, RPN2, EPB41L3, TSLIG2, PTRH2, MPHOSPH10, ACTC1, CCT4, MRPS12, RPL13A, TERF2, PRDX1, PLS1, ETF1,
TUBGCP4, CLINT1, NOC2L, RASAL2, VPS33A, KIF1B, NOP16, RPS6KA5, NCKAP1, EPHB2, PAK4, HRNR, GARS1, RPS18, CARD10, HUWE1, EXOC8, RPS6KB2, PHGDH, RPS21, YWHAE, RAB7A, PSMC1, CPSF7, DMTN,
MRPS35, MICU1, ATP6V0D1, SNRPC, VPS35, SRSF11, PRKAB1, SWAP70, COX5B, PSMB1, SLK, STX4, BACH1, MVP, RAB8B, PDHB, MRPL48, CHMP5, NIPBL, HNRNPLL, RPL36A, DIP2B, AP1B1, KRT13, ANXA11,
VASP, KLC2, LGALS3BP, SLTM, USP39, SAR1A, FAF1, DCPH1, AP2B1, CTNNB1, EIF2B1, TFPI, ABHD10, ACTL6A, FBL, GARRE1, KNL1, SMARCB1, RPL10, FAM53C, SEC22B, PRKCI, KIF21A, HSPE1, CDC42BPB,
MRPL22, ATAD3B, RPS25, PTK2, USP21, INTS3, PNKP, SH3PXD2A, G3BP1, CUL2, ABR, ZMAT5, ASPSCR1, RBFOX2, KCNAB1, NOM1, TNFAIP8, NIPSNAP2, GOLGB1, SRSF4, RRAS2, PLK4, HSPA4, RPL31, DOK1,
MED30, SRI, PRPF4, ARAF, DCAF7, WASL, LSM12, MAP3K11, EZR, POLG2, PEG3, CDC42, AGBL1, SF3B5, PRKAA2, EIF3D, RPL36, NRBP1, RPS19BP1, TMED9, TJP2, FOXO3, RPL23, ZCCHC8, TIAM1,
RASAL3, SNRPD3, RPL37A, PUF60, PDS5A, CAMK1, ATM, HNRNPK, FUBP3, DYNC1LI2, PARP8, PRKDC, PSMC6, CLASP1, NOC4L, SART1, RAVER1, NSDHL, ORC3, KSR1, APOB, KRT18, PHLPP1, TRIP13, AKAP8,
RPL12, CNN2, CCNH, VAPA, BCLAF1, RAB14, SENP3, ANXA2, SKP1, RAB11FIP1, SMARCC2, PDZD11, TFAM, CHD3, NACA, HBS1L, PRDX6, PTPA, RBM39, HP1BP3, CCT8, HSD17B8, CAND1, ABAT, SAV1,
VPS45, SUPT16H, XPO1, GAPDH, ANXA9, FLII, FHOD1, PGK1, A1CF, PIM1, MAPK14, TMEM94, SLC27A2, COPZ1, HEY1, TTN, KIF4A, KCTD12, PYGB, PARD6G, RACGAP1, TRIM24, MSANTD4, ITGB4, GPS2,
RPL38, KLC3, RSU1, KIAA0930, TRAP1, NUP155, NEK11, COPE, SSB, CHEK1, RPS2, MAP7, RBM45, SH3RF3, RPL35A, PTBP3, GRSF1, TRIP11, RAD50, CNPY3, ERGIC3, TAP1, DSP, RPS3, SEC24B,
CNP, C1orf35, BET1, LIMK1, KIFC1, RAF1, H1-4, GOSR2, RNF32-DT, COX11, RXRB, CCDC59, RIPK2, DCK, CRTC1, GNB3, RSL1D1, NBR1, EPHA2, EIF2S1, XPO5, CHMP2A, DLST, TRMT6, RFC2,
KTN1, SF3A2, NBN, XAB2, DDX56, CDK9, EIF3F, MAP1S, DYNLL1, YWHAB, ATP5F1B, CPSF1, POLRMT, RNPC3, PPIL1, RBM27, NUP93, DYRK1A, IQGAP2, HOXC9, COG3, MAGT1, PYCR3, POLR1G, MYH10,
SEC16A, DIDO1, HNRNPA3, ANXA7, DDX47, UBC, DDB1, MYBBP1A, PLIN3, MRPL12, NOC3L, IRS4, HSP90B1, ARGLU1, PNPLA6, NOLC1, COPA, KARS1, RNMT, OSBPL3, NACC1, RAB43, TOX4, ERLIN2, OXSR1,
EXOC3, SRP9, DAZAP1, ARFIP1, GFAP, FUBP1, YBEY, MRM1, DPY30, RNF41, SQSTM1, ACTN4, LUC7L2, USP10, MARK3, TPM1, ARHGAP1, CEP170B, CAMKK2, TBC1D22A, HNRNPA1, AFF4, POLG, EPDR1, SH3RF1,
ARHGEF1, STX3, CTCF, TMEM160, CAMKK1, LAGE3, FASTKD2, ATP5PB, UGDH, TRAPPC4, ANXA1, SEC31A, MRPS34, RAPGEF6, HIPK1, AAK1, TMEM109, SIPA1L3, RTRAF, KRT10, NSMCE3, LAMP1, PI4KB, PRKCB, VCP,
ACAD9, RALY, MTHFD1L, THAP1, ENPP1, DDX54, XPA, KRT4, ZW10, PECR, RPL17, SUMO1, ERCC1, TGM3, PRKAR2A, PSMA5, LYN, APOBEC3C, ANKRD30B, ARL1, UTRN, SYMPK, CDC16, ESS2, HSPB1,
NCAPD2, PRKD1, HNRNPUL1, CCT3, TARS2, MTREX, ARHGAP35, SNRPD1, PRAF2, FNBP1L, RPS26, OSBPL8, XRCC1, YIPF1, GNL3L, FUS, NCKIPSD, NADK, PPP4R3A, RAB35, VPS51, DCTN2, STAM, PPM1D, RBBP5,
TM9SF1, MDH2, ERH, ITPK1, EXOC4, STX5, HIP1R, HTT, TAP2, CLTCL1, NELFE, SMAD2, CPNE1, ARHGEF2, RPS28, PNN, SCFD1, MRPS31, TKT, KIF11, SEC24C, RPL23A, YBX1, EIF2S3, RBM15,
MTFMT, CEP78, PARVA, SDAD1, LIMA1, RAC3, ALKBH5, TCEAL2, ANAPC5, SORBS2, TESK2, PFKP, NUCLEOLIN, TLN2, CTNND1, POLR1C, GPATCH4, PPP1CB, PPP1R9B, EXOSC7, THRAP3, AKT1S1, SEC23A, PSMC5, BCAR1,
PSEN1, SRPK1, KIF2C, MAD2L1, PTPN13, ERLIN1, PRKCZ, YWHAG, STRBP, MORF4L2, SMARCAD1, GLG1, DOCK8, RPL10A, PABPC4, DST, REEP4, STX12, RHOT2, RPN1, RAB17, CAMK2A, HMGB1, EDC3, DYNC1LI1,
TOM1, JUP, DEPDC7, ACTB, EIF2AK2, MRPS7, RPL18A, TLN1, G6PD, CDC25C, EPHA7, RPLP2, LENG1, YME1L1, RIMS1, GNB1, DDX39B, RAP2C, NONO, RAB5C, CHMP1B, SNRNP70, TUBA4A, EEA1, POLR1A,
EXOC6, RPL22, RPS11, MRE11, PKN3, CDKN2AIP, EEF2, GOLGA2, EIF4B, ANLN, TRIM25, ANXA6, SNTB2, SSUH2, CSNK2A2, SOX15, DIAPH1, TUBGCP2, DNM2, JAK1, AGAP3, ZWINT, HDAC6, PITPNB, KIF1C,
GTPBP1, DDX6, RABAC1, PARP2, COL8A1, PPP1R7, ALDH3A2, VPS18, PKD1, SRPRA, MRPS26, VAPB, PHB2, CBL, TXN, VPS36, TUBA1C, CDC27, RPL7A, SGK3, PABPC1, CSNK2B, HNRNPU, PLCD3, TMEM214,
ASAH1, PSTPIP2, CDK1, NUDT21, UPF1, KRT80, BTK, TRAPPC3, CLK1, PSMA7, PIP4K2C, INA, EEF1D, NUDC, RPL3, STOML2, VPS28, HMGB3, LARS1, MAP4K5, AP2M1, SF3B4, SMC4, MAPK10, C1QBP,
U2AF1, ANKRD11, NUF2, FBXO22, DNAJC9, ORC2, G3BP2, STAT1, OSBPL10, MAPK7, POLR3E, GSK3B, SERPINB12, RMND1, ENO1, KRT14, PIK3C2B, SNRPA, CDC37, OPA1, HNRNPA2B1, CPSF3, PABPN1, PATL1, ANAPC1,
RPS7, RAB1A, PTK2B, EPRS1, RBM19, SCFD2, RPLP0, YKT6, STK33, EXOSC10, SKA3, WDR33, SF3B1, RHOT1, FGD4, PLEC, MAGEE2, BMP2K, ARAP1, RPS6KA6, TBC1D4, YWHAH, IKBKE, SHC1, TIAL1,
DIS3L2, ECPAS, RPL30, ADRM1, EXOSC5, DOCK6, PCBP1, STK4, PSMA2, EIF2AK1, SNF8, TFB2M, ACOX1, IGF2BP1, MTA2, MRPS23, TRIM21, SREK1, PRPF19, SRSF7, GIGYF2, INTS8, SLIRP, SHB, PRRC2C,
CAVIN1, CCDC6, PSMD12, DRG1, GAB1, HCFC1, VPS4B, GAA, FERMT2, VCL, VAV2, RARS1, PARP1, MTMR12, MDN1, PSMC3, ESYT1, POLD3, NUAK1, GMPS, CNDP2, MLEC, SERPINE1, KRT2, TRMT1L,
EXO1, HSD17B4, PELO, RPSA, R3HDM1, PNO1, POLR3A, KRT17, CUL1, SCYL2, RAN, SRRM2, CAPZA1, ABL2, EDC4, DTD1, LRWD1, RPS15, IPO9, EXOC7, DOCK1, CNBP, ACAP2, TAF5L, TNFAIP2,
RABEP1, NELFB, VTA1, ANAPC10, CDK7, AIFM1, ATG7, SMARCC1, ELMO3, TOPBP1, UNC93B1, NEDD4L, PSMC2, PMPCA, MOSPD2, RPS4Y1, EXOC1, HNRNPUL2, TPR, RABL3, EPHB1, AMPD2, GTF3C3, TBK1, HDAC2,
BTAF1, VAMP3, CEP85L, CAPRIN1, COPB2, CCDC88C, DUSP3, BRD2, VPS33B, FMR1, MET, HSPA8, GTF3C2, TPX2, MTOR, SACK1D, LAMB2, RAB33B, PPP2R1A, EHHADH, SLC25A3, BAZ1B, NME1, RAB11B, ARHGEF10L,
MRPS2, GRB7, RCBTB1, SRC, UBE2L3, DAP3, GRWD1, EEF1G, PSPC1, RPL35, PSMD2, PLA2G4B, DES, MSH6, PGM2, CWC15, NXF1, TUBB3, PRKCA, CDK2, EIF2B4, DDRGK1, DOCK11, RAB5A, TUFM,
DHX16, RAB10, SPTAN1, EHMT1, CLTC, ANAPC7, TSC1, POLR2A, RTN3, PLEKHA2, TOP1, CAVIN3, DDX42, DDX41, YBX3, KIAA1671, SNX4, CRNN, SNU13, VAMP8, CCT6A, UBA5, RAB2A, AGK, CAMK2G,
SEL1L, GTSE1, PRPF3, DDX20, ILKAP, SNRPD2, SPATS2L, PDCD7, USP48, DVL3, DCTN3, ADCK1, HNRNPR, CSNK1D, LDHA, SCAF8, MCM3, TEC, KRT19, EIF3G, POLR2C, SRSF6, DMAP1, RPL5, MYL6,
MYOF, TNPO2, FUCA1, NOP14, FGFBP1, MRPS16, STARD10, ATP2A2, STAG1, MAP2, SLC30A9, GPRC5A, MPG, ASCC3, YEATS4, KRT16, DARS1, RPS9, GEMIN4, WDR41, PIK3R1, DDX55, CMAS, SRP14, CLASP2,
SNW1, HSPA5, PLEKHH1, MRPS28, PRKCSH, RPS3A, CALD1, RICTOR, PARS2, EHD1, TSR1, ATP6V0C, PRKAG1, PLEKHA5, BCAP31, PATZ1, PITPNA, IQGAP1, PFKL, KDM1A, RIF1, KIF1A, RPS15A, RBX1, ARHGAP8,
ZNF326, USP7, SMARCE1, RPL27A, TANC2, PUS1, PDIA4, KRT15, AP1M2, WDR48, SYNE1, SYK, SLC25A6, EIF3C, MNAT1, MAPT, ASF1A, SERBP1, IST1, DDR1, HMGB2, VPS29, EIF4E2, PARD6A, CWF19L1,
GNAS, GANAB, SARS1, HNRNPAB, NOA1, GEMIN5, ASPH, NQO2, DNAJC13, H4C6, TCP1, DECR2, C2CD5, MARK4, MSH3, TPI1, ACTN1, ARG1, RPA1, SCAF11, LSM2, HOXA9, IGF2BP3, MSX1, RPS6KA3,
CAPG, ENAH, NSUN2, RPL21, MRPL18, SMAD4, VAT1, RAB13, EIF4H, PLEKHA7, LAMA5, RAD18, GATAD2A, ABLIM1, PCBP3, LIMK2, UBAP2L, FER, SRGAP2, BRD8, ACLY, SACK1H, SF1, GNA11, FXR1,
SIN3A, CHERP, EFTUD2, CSTF3, LSM14B, ATIC, SNX14, PUM3, BCAS2, RBM10, GNL2, RPL26L1, ACVR1B, NCAPG, DDX39A, RSF1, KRT77, PTBP1, HEBP2, RACK1, EXOC2, RFC1, PKN2, ATP6V1H, STK3,
EXOSC9, EPS8, AP1G1, MED12, LRPPRC, HELLS, GOT1, MSH2, TXLNA, DECR1, ERAL1, GTF3C5, DGKQ, IQGAP3, EIF3I, GOPC, SNRPA1, LIMS1, GTF3C1, PHLDB2, TUBGCP3, PIK3C2A, SMARCD1, TMX1, HNRNPDL,
MED12L, WEE1, CHD1L, MLLT1, CSK, RPS6KA4, TUBA3C, TNRC6C, HSPA12A, TMPO, SLC25A33, RPL6, EXOSC4, STK11, SNRPE, EIF4G2, ZFPL1, SPEN, MAD1L1, FLOT1, LARP1, LGR5, MATR3, ATP6V1E1, YTHDF1,
EIF5B, RPS19, LRRC1, PKMYT1, EIF3B, RPA3, CIRBP, BCL7C, CS, DYNC1I2, MAPRE1, RNF17, SDF4, KIF23, SEPTIN11, RALGPS2, ANAPC2, GBF1, SAMD4A, VIPAS39, GPRASP1, RANBP17, SRSF3, BLOC1S6, LGMN,
IER3IP1, AP2A1, EIF3J, SRP68, UBN1, DUS3L, CEP57, MED14, PPP5C, SMC1A, SIK2, SPEG, STRADB, RPL32, AURKA, CPNE3, MGME1, RPRD1A, LSM1, ARID1A, AIDA, ATP6V1C1, CAMK2B, C11orf58, SMARCAL1,
HDAC5, TGFBR1, IMP3, RFX5, ZC3HAV1, SFI1, SGPL1, PKP2, AFG2A, MED16, XPOT, RPL27, STXBP3, TUBA1A, DIS3, HSPH1, SRSF1, ULK3, HSCB, CALR, COL1A1, STAG2, IDS, PHF5A, TAOK3,
VPS16, RPLP1, SNRPB2, HNRNPH3, DHRS2, HNRNPF, PRDX3, CNOT3, PARD3, MYH9, DGKK, CSDE1, TNPO1, PPFIA1, ETV6, FLNA, KANSL1, ZC3H4, AFDN, YWHAZ, HARS2, TF, POLR3C, TRMT112, PHF3,
HNRNPA0, TP53, RAB21, PFKM, RPS6, KIF20B, QARS, ACTR1A, RPS20, ME2, USE1, TSG101, RPUSD2, CDIPT, ABCF3, MRPL38, ZFP91, TIA1, RTCA, CGGBP1, SHKBP1, MAPK6, TRMT2A, RPS24, SFT2D3,
DNAJA1, ACOT11, VTI1A, DDX18, CSNK1G3, PCK2, DOCK7, DLAT, SEPTIN14, TFCP2, DNAJC10, GIPC1, FERMT1, RTKN, MZT2B, BID, TRA2B, STK16, ANXA4, KEAP1, KRT9, BMPR1A, RPL8, SNRNP40, NCAPH,
SMC3, NEFM, STXBP2, MRPS9, H1-2, SCAMP2, EIF4A3, NUMA1, LARP4B, PFN1, LAS1L, CSE1L, MED4, MARCKS, ACTR2, WASHC2A, RAB8A, MRPS18B, INPPL1, RPS12, MARS1, SCRIB, PNMA1, RHOA, PPM1A,
NIP7, HNRNPM, SYNJ2BP, SNX2, EXOC5, NIF3L1, ECT2, PDE4A, FANCI, CDK16, EIF3A, RAB19, PGAM5, DTNA, RASSF8, REEP1, LRP10, INPP4B, HLTF, MAP1B, GAK, RAB23, FAM120A, PDS5B, RPS17,
USP8, COPG1, ATG5, TBL1XR1, VPS26A, ESYT2, SNAPC4, SACK1A, PKP3, MAP4, CCND1, H1-10, TRA2A, TAGLN2, BUB1B, PTPN14, PRPF6, KIT, MAZ, PPIB, NRAS, GTPBP10, MAPK3, BCAP29, HSP90AA1,
DYNLL2, PARD6B, NLK, HMMR, STX18, SHROOM3, CYFIP2, CALCOCO2, RFX1, TNK2, TXLNG, PLEKHF2, NOP53, NDC80, LYAR, UBA52, PHB1, HLA-H, MCM2, ANKRD28, CDC73, AARS1, PIN1, STEAP3, EIF3K,
FKBP1A, RPS13, SLC1A3, EWSR1, SPECC1L, MAPK8, GPI, ATP5PD, NAPG, STAT3, TTC28, MRPL16, PLCB3, PPIA, OTUB1, NCAPD3, DENND4C, IFI16, RBM3, PKN1, FANCD2, CEP55, MAST3, HNRNPL, PARVB,
SNPH, POLR3B, SNX5, HDAC1, GNL3, ASNS, MTA3, DSC1, H1-3, RPA2, HTATSF1, HADHB, CCT2, EMILIN3, BANF1, NSF, INTS1, BEND3, PLEKHG3, MRPL15, CKAP4, NSUN4, POLR2I, MAPK8IP3, NF1,
CANX, SURF4, HACD3, ERCC6L, IDH2, GLYR1, BLTP3B, NME2, TRIM56, EPB41L5, KRT73, POLR3F, ZNF638, RPL18, EEF1A2, BAD, TSC2, UTP23, STK24, EPS8L3, DHX29, ZFP36L2, CYFIP1, RBM17, SRSF5,
KRT6B, ATP5F1A, SSR4, KRT1, ANP32A, RASL11A, PLS3, EHD4, KIF2A, PDHA1, VPS25, PUM1, HSPD1, GRB2, CPSF6, GSN, UBL4A, EPHB4, ROCK2, RAD54L2, ALPK3, CCT7, ZC3H15, DOCK5, POP1,
MAST2, STAB1, KHDRBS1, CAMSAP3, GULP1, RAB5B, DAGLB, MRPL11, ZC2HC1A, TNIK, KLC1, DCTPP1, EIF2D, GYS1, TARDBP, GSTP1, VIM, ELP1, MPO, RPS23, ZBTB7C, NPM1, APEX1, UTP3, HSPA6,
PLRG1, MAP2K7, OSBP, HIRA, EXOSC6, RPS6KA2, RNASEH1, TFRC, TPD52L1, PPM1H, TRIM28, LLGL1, BRD7, ELF2, RAPGEF4, UPF3B, MAP3K2, ARL8B, FIP1L1, CHD4, ATP5F1C, DDX21, SCAMP1, H1-1, TIMM44,
PCBP2, HOXB9, DDX5, QKI, TSLIG3C, HNRNPH1, ZFR, SND1, NOP56, STARD5, SCARB2, PDPK1, CCDC88A, SUB1, ERGIC1, AP3B1, H1-5, HYOU1, LRRC40, LENG9, GDI2, HGS, DSG1, PTP4A1, KLF16,
H1-0, METTL16, RAP1A, PRKCQ, EIF4G1, RPL13, PRKCD, SMC2, PPP2CA, NDUFA5, NFKB2, LLGL2, GTF2I, CDK12, EPB41L2, MAP2K4, TUBB4B, TUBG1, SNX3, POLB, CTSD, U2SURP, AKT1, HIC2, ARPC4,
USH1C, SRP54, DCD, ADAM28, FLG2, BCR, LUZP1, RBM26, COPB1, GAB2, NIPSNAP1, KPNB1, PIGK, ATF2, RANGAP1, EIF4A1, EPPK1, RBM8A, KCNAB2, PRDX2, THBS1, SNRNP35, SCP2, KRT5, CNOT12,
ACOT8, DDX19B, ARL8A, DDX50, NDUFS2, PPP1CA, RPS8, SF3A1, NAP1L1, YTHDF2, EIF2B5, RECQL, CUL3, RAC1, PKM, SIGMAR1, PSMD6, PRKAB2, MAP2K3, GEMIN6, NEK9, HCK, DDX17, URGCP, DHX15,
HSDL2, MAPKAPK3, RHEB, LMNA, SNX12, SEPTIN10, RTCB, ARL6IP1, ILF2, CELF1, MYO15B, PRP4K, BUB1, DBR1, MGMT, RABL6, SETX, RAB11FIP2, ZNF768, ACOX3, ABCD3, TADA2A, SYNCRIP, RANBP1, KRT7,
ETFA, DDOST, BPIFC, POLD2, NOP9, SSRP1, DCXR, SNX13, PDIA3, RAP2B, CELF2, UTP14A, TWNK, HDAC7, ATAD3A, DENND1A, PPP6R3, HAUS7, BLOC1S5, CACYBP, DTYMK, PLK1, ACVR1, MICU2, SRP72,
LIG3, ALYREF, RFC5, RBM42, EIF3L, ANXA3, NHERF1, GAPVD1, RFC3, CSTF2, MRPS14, UPF2, ABCF1, CASK, RBM14, COPS5, TRIM33, ALB, MTDH, TAOK1, ERI1, POLR2H, NCOR1, PRMT1, HLA-C,
EML4, KLB, GOLPH3, BIN1, COQ8A, IARS1, LMO7, SFPQ, GNAI2, PRKAA1, CDC45, VPS37B, LRCH4, PPFIBP1, TP53BP2, MAPK9, GCN1, ESF1, NTRK1, HSPA9, SMCHD1, AHNAK, CHP1, SF3A3, PPP2R5D,
EEF1A1, IPO5, EIF4G3, AZI2, ATP6V1A, RBBP4, PES1, TUBB2A, POLR2B, ARF4, UCHL1, TSLIG3B, EIF2AK4, MRPL9, INTS6, CHCHD1, NOP2, RPL11, CWF19L2, FAR1, ZCCHC3, GOLIM4, CLTA, IPCEF1, RAB9A,
SMARCA4, AGRN, RAE1, CAMK2D, RUVBL1, TRRAP, SYNE2, IRS2, SARS2, ALDOA, KHSRP, HSPA1B, HNRNPD, RALB, WNK1, CCNT1, FASN, HDAC4, DDX3X, ACAA1, S100A8, RPS16, PRRC2A, CRTC3, EIF2B2,
CDK3, IMPDH2, STK10, RPL26, RRP12, IPO7, POLDIP3, ZNF787, SRSF2, SAMD4B, SHMT2, HNRNPH2, SEPTIN8, BUD31, NUP50, EEF1B2, SEC61A1, PSMD1, JAK2, TMED10, MAP2K2, ADNP, NSUN5, WDR18, HADHA,
AKAP1, CDK17, EIF3E, DHCR24, HDHD5, SRP19, RPS4Y2, PDCD6, SEPTIN2, TNK1, XPO4, RBM22, USP20, FLNB, DNM1L, UBE2N, ARFGEF2, NELFA

Gene list: MARK2
MAP/microtubule affinity-regulating kinase 2. This gene encodes a member of the Par-1 family of serine/threonine protein kinases. The protein is an important regulator of cell polarity in epithelial and neuronal cells, and also controls the stability of microtubules through phosphorylation and inactivation of several microtubule-associating proteins. The protein localizes to cell membranes. Multiple transcript variants encoding different isoforms have been found for this gene. [provided by RefSeq, Jul 2009] (NCBI Entrez Gene Database, 2011)
Link: http://www.ncbi.nlm.nih.gov/gene/2011
